Organism: Mus musculus
Source: miEAA, GO Annotations indirect mature

microRNAs (25):
mmu-miR-1187, mmu-miR-1198-5p, mmu-miR-136-5p, mmu-miR-142a-3p, mmu-miR-181a-5p, mmu-miR-181b-5p, mmu-miR-181c-5p, mmu-miR-181d-5p, mmu-miR-19b-3p, mmu-miR-324-3p, mmu-miR-329-3p, mmu-miR-346-5p, mmu-miR-362-3p, mmu-miR-377-3p, mmu-miR-466a-5p, mmu-miR-466d-5p, mmu-miR-466e-5p, mmu-miR-466f-3p, mmu-miR-466i-3p, mmu-miR-466i-5p, mmu-miR-466k, mmu-miR-466l-5p, mmu-miR-466p-5p, mmu-miR-511-3p, mmu-miR-543-3p

microRNA set: aortic smooth muscle cell differentiation (GO:0035887)
